Disease: Chronic progressive external ophthalmoplegia
Species: Homo sapiens
Database: DisGeNET, all sources
UMLS: C0162674
Class: Disease or Syndrome

Score 0.3 or more (9):
- POLG (DNA polymerase gamma, catalytic subunit)
- MT-TL1 (mitochondrially encoded tRNA leucine 1 (UUA/G))
- MT-TL2 (mitochondrially encoded tRNA leucine 2 (CUN))
- MT-TN (mitochondrially encoded tRNA asparagine)
- MT-TS1 (mitochondrially encoded tRNA serine 1 (UCN))
- SOD2 (superoxide dismutase 2)
- IL1A (interleukin 1 alpha)
- IL1B (interleukin 1 beta)
- SOD1 (superoxide dismutase 1)

Score 0.1 to 0.3 (17):
SLC25A4, TWNK, POLG2, RRM2B, TYMP, TK2, C1QBP, DGUOK, TOP3A, DNA2, ATXN3, MT-ATP8, MT-TK, MT-TT, APTX, MGME1, RNASEH1

Score below 0.1, mostly text-mined (24):
PRPF6, CHMP1B, MT-TI, OPA1, GJB1, TNPO1, MT-CO2, MT-CYB, RNR2, MT-TE, MT-TM, NPTX2, POLRMT, PTGS2, SPG7, TFAM, TYR, SCO2, AFG3L2, FGF21, RPTOR, MAPKAP1, PRIMPOL, MTCO2P12
